Organism: Mus musculus
Source: TFLink, small-scale evidence

Targets (1):
- Fgf10 (fibroblast growth factor 10): inferred by curator [TRRUST]; PMID 29087512, 22411555

Transcription factor: Ldb2 (LIM domain binding 2)
